# NDUFA11

Organism: Homo sapiens
Source: Harmonizome dataset Pathway Commons Protein-Protein Interactions
Set type: interacting protein
Association: protein-protein associations from low-throughput or high-throughput protein-protein interaction data
Measurement: association by data aggregation

NADH dehydrogenase (ubiquinone) 1 alpha subcomplex, 11, 14.7kDa. This gene encodes a subunit of the membrane-bound mitochondrial complex I. Complex I is composed of numerous subunits and functions as the NADH-ubiquinol reductase of the mitochondrial electron transport chain. Mutations in this gene are associated with severe mitochondrial complex I deficiency. Alternate splicing results in multiple transcript variants.[provided by RefSeq, Oct 2010] (NCBI Entrez Gene Database, 126328)

Genes (31):
NRF1 NDUFS2 NDUFS3 NDUFA7 NDUFV3 NDUFS4 UBC NDUFB7 NDUFA12 NDUFA5 NDUFA10 NDUFV2 NDUFS8 NDUFB8 NDUFS1 NDUFA9 NDUFA8 NDUFB5 NDUFA2 NDUFB9 NDUFA6 NDUFS5 NDUFS7 NDUFB3 NDUFB11
COXFA4 NDUFS6 NDUFC2 NDUFV1 NDUFB10 NDUFA13

Link: http://www.ncbi.nlm.nih.gov/gene/126328
